Organism: Drosophila melanogaster
Source: Alliance of Genome Resources disease annotations
Evidence codes: IEA electronic annotation

Associated genes (16):
- AnxB9 (Annexin B9): marker via orthology, IEA based on ANXA5 (Hsa)
- CG7560 (uncharacterized protein): implicated via orthology, IEA based on MTHFR (Hsa)
- GstT1 (Glutathione S transferase T1): implicated via orthology, IEA based on GSTT1 (Hsa)
- GstT2 (Glutathione S transferase T2): implicated via orthology, IEA based on GSTT1 (Hsa)
- GstT3 (Glutathione S transferase T3): implicated via orthology, IEA based on GSTT1 (Hsa)
- GstT4 (Glutathione S transferase T4): implicated via orthology, IEA based on GSTT1 (Hsa)
- HtrA2 (HTRA2-related serine protease): implicated via orthology, IEA based on HTRA1 (Hsa)
- InR (Insulin-like receptor): marker via orthology, IEA based on IGF1R (Hsa)
- Loxl2 (Lysyl oxidase-like 2): implicated via orthology, IEA based on LOXL1 (Hsa)
- Nos (Nitric oxide synthase): implicated via orthology, IEA based on NOS3 (Hsa)
- Pvf1 (PDGF- and VEGF-related factor 1): marker via orthology, IEA based on PDGFB (Hsa)
- Pvr (PDGF- and VEGF-receptor related): implicated via orthology, IEA based on FLT1 (Hsa), KDR (Hsa); IEA based on FLT1 (Hsa) | marker via orthology, IEA based on FLT1 (Hsa), PDGFRB (Hsa)
- Sod2 (Superoxide dismutase 2 (Mn)): implicated via orthology, IEA based on SOD2 (Hsa)
- Tehao (tehao): marker via orthology, IEA based on TLR2 (Hsa)
- Tl (Toll): marker via orthology, IEA based on TLR2 (Hsa)
- Toll-9 (Toll-9): marker via orthology, IEA based on TLR2 (Hsa), TLR3 (Hsa)

Disease: Kuhnt-Junius degeneration
A form of RETINAL DEGENERATION in which abnormal CHOROIDAL NEOVASCULARIZATION occurs under the RETINA and MACULA LUTEA, causing bleeding and leaking of fluid. This leads to bulging and or lifting of the macula and the distortion or destruction of central vision.
Identifier: DOID:10873
Synonyms: exudative age-related macular degeneration; Exudative Macular Degeneration; exudative senile macular degeneration of retina; Neovascular Age-Related Macular Degeneration; Wet Macular Degeneration; Wet Macular Degenerations
Parent terms: is a degeneration of macula and posterior pole; is a macular degeneration
